GAD Gene-Disease Associations
Organism: Homo sapiens
Source: Harmonizome
Gene-disease associations curated from genetic association studies

coronary artery disease; kidney diseases: ACE
  disease cluster belonging to disease group cardiovascular (Genetic Association Database)
hypertrophy, left ventricular; insulin resistance; left ventricular hypertrophy: AGT
  disease cluster belonging to disease group cardiovascular (Genetic Association Database)
carcinoma, basal cell; melanoma; neoplasm metastasis; skin neoplasms: ASIP, TYR, TYRP1
  disease cluster belonging to disease group cancer (Genetic Association Database)
brugada syndrome; ventricular fibrillation; ventricular premature complexes: SCN5A
  disease cluster belonging to disease group unknown (Genetic Association Database)
high neuroticism and low agreeableness: CNR1
  disease cluster belonging to disease group unknown (Genetic Association Database)
chromosome aberrations; chromosome abnormality; chromosome deletion; translocation, genetic: GSTA1, GSTM1, GSTP1, GSTT1
  disease cluster belonging to disease group unknown (Genetic Association Database)
hypopharyngeal cancer; laryngeal cancer; oral cancer; oropharynx cancer: ADH1C
  disease cluster belonging to disease group cancer (Genetic Association Database)
hepatitis c, chronic; iron overload: HFE
  disease cluster belonging to disease group infection (Genetic Association Database)
crohn disease; granuloma; ileal diseases: NOD2
  disease cluster belonging to disease group immune (Genetic Association Database)
calcinosis; diabetes complications; uremia; vascular diseases: SLC2A1
  disease cluster belonging to disease group unknown (Genetic Association Database)
atrophy; multiple sclerosis, relapsing-remitting: APOE
  disease cluster belonging to disease group unknown (Genetic Association Database)
hepatitis; liver disease, chronic: F7, IL4R
  disease cluster belonging to disease group other (Genetic Association Database)
diabetes mellitus, type 2; diabetic neuropathies: NCALD
  disease cluster belonging to disease group metabolic (Genetic Association Database)
glaucoma (exfoliation): LOXL1
  disease cluster belonging to disease group vision (Genetic Association Database)
atopy. asthma. netherton: SPINK5
  disease cluster belonging to disease group immune (Genetic Association Database)
colorectal neoplasms; colorectal neoplasms, hereditary nonpolyposis; endometrial neoplasms: MLH1, MSH2, PMS2
  disease cluster belonging to disease group cancer (Genetic Association Database)
anticholinergic challenge-induced memory impairment: APOE
  disease cluster belonging to disease group aging (Genetic Association Database)
oral squamous cell carcinomas: APC
  disease cluster belonging to disease group cancer (Genetic Association Database)
cardiovascular diseases; diabetes mellitus type ii; diabetes mellitus, type 2: ADRB3, APOB, CLU, LPL, MSR1, TNFRSF10B
  disease cluster belonging to disease group cardiovascular (Genetic Association Database)
dwarfism, pituitary: COL1A1
myositis, sporadic inclusion-body: HLA-A, HLA-B, HLA-DQB1, HLA-DRB1
  disease cluster belonging to disease group other (Genetic Association Database)
adenocarcinoma; helicobacter infections; precancerous conditions; stomach neoplasms: CXCL8
  disease cluster belonging to disease group cancer (Genetic Association Database)
adrenal cortex neoplasms; adrenal cortical adenoma; adrenocortical adenoma; hyperaldosteronism; tumors of adrenal cortex: CYP11B1, CYP11B2
  disease cluster belonging to disease group cancer (Genetic Association Database)
morphine-induced adverse drug reactions: ABCB1, UGT2B7
  disease cluster belonging to disease group cancer (Genetic Association Database)
cysts; epilepsy; tuberous sclerosis: TSC2
  disease cluster belonging to disease group unknown (Genetic Association Database)
acanthosis nigricans; obesity: ADRB2, ADRB3
  disease cluster belonging to disease group metabolic (Genetic Association Database)
glomerulonephritis, iga; iga glomerulonephritides; nephrotic syndrome; proteinuria: PDE5A
  disease cluster belonging to disease group renal (Genetic Association Database)
coronary disease; coronary heart disease; myocardial infarction; obesity; weight gain: PPARG
  disease cluster belonging to disease group metabolic (Genetic Association Database)
leukemia, myeloid, acute; monosomy; recurrence: IDH1
  disease cluster belonging to disease group cancer (Genetic Association Database)
colitis, ulcerative; crohn disease; sarcoidosis: C10orf67
  disease cluster belonging to disease group immune (Genetic Association Database)
